Gene list: MP_ABNORMAL_PROSTATE_GLAND_PHYSIOLOGY
Species: Mus musculus
Database: MSigDB 2026.2.Mm, Mammalian Phenotype Ontology
Description: any functional anomaly of the gland in males that secretes part of the seminiferous fluid
Exact source: MP:0003607

Members (15):
- Htr3a (5-hydroxytryptamine (serotonin) receptor 3A)
- Stat5a (signal transducer and activator of transcription 5A)
- Akap12 (A kinase anchor protein 12)
- Aire (autoimmune regulator)
- Slc33a1 (solute carrier family 33 (acetyl-CoA transporter), member 1)
- Cyp19a1 (cytochrome P450, family 19, subfamily a, polypeptide 1)
- Cdkn1b (cyclin dependent kinase inhibitor 1B)
- Elac2 (elaC ribonuclease Z 2)
- Tmprss2 (transmembrane protease, serine 2)
- Lhcgr (luteinizing hormone/choriogonadotropin receptor)
- Hoxb13 (homeobox B13)
- Eaf2 (ELL associated factor 2)
- Serpine2 (serine (or cysteine) peptidase inhibitor, clade E, member 2)
- Nkx3-1 (NK3 homeobox 1)
- Scrib (scribbled planar cell polarity)
